# adenoma

Organism: Drosophila melanogaster
Source: Alliance of Genome Resources disease annotations
Evidence codes: IEA electronic annotation

A cell type benign neoplasm that is composed_of epithelial tissue in which tumor cells form glands or glandlike structures.

Associated genes (13):
- Apc (APC-like): implicated via orthology, IEA based on APC (Hsa)
- Apc2 (Adenomatous polyposis coli 2): implicated via orthology, IEA based on APC (Hsa)
- eg (eagle): implicated via orthology, IEA based on ESR1 (Hsa)
- Fas2 (Fasciclin 2): marker via orthology, IEA based on NCAM1 (Hsa)
- hbn (homeobrain): implicated via orthology, IEA based on ALX4 (Hsa)
- Jheh1 (Juvenile hormone epoxide hydrolase 1): implicated via orthology, IEA based on EPHX1 (Hsa)
- Jheh2 (Juvenile hormone epoxide hydrolase 2): implicated via orthology, IEA based on EPHX1 (Hsa)
- Jheh3 (Juvenile hormone epoxide hydrolase 3): implicated via orthology, IEA based on EPHX1 (Hsa)
- kay (kayak): marker via orthology, IEA based on FOSL1 (Hsa)
- p53 (p53): implicated via orthology, IEA based on TP73 (Hsa)
- Pph13 (PvuII-PstI homology 13): implicated via orthology, IEA based on ALX4 (Hsa)
- tj (traffic jam): implicated via orthology, IEA based on MAFA (Hsa)
- Wnt2 (Wnt oncogene analog 2): marker via orthology, IEA based on WNT4 (Hsa)

Further genes annotated to more specific terms (89):
- Adhr (Adh-related)
- Art4 (Arginine methyltransferase 4)
- ATP7 (ATP7)
- Axn (Axin)
- babo (baboon)
- bsk (basket)
- BthD (BthD selenoprotein)
- Cad87A (Cadherin 87A)
- caly (calypso)
- CG12069 (uncharacterized protein)
- CG13186 (uncharacterized protein)
- CG15147 (uncharacterized protein)
- CG1847 (uncharacterized protein)
- CG18814 (uncharacterized protein)
- CG2201 (uncharacterized protein)
- CG30016 (uncharacterized protein)
- CG4842 (uncharacterized protein)
- CG7882 (uncharacterized protein)
- csw (corkscrew)
- ct (cut)
- CycD (Cyclin D)
- Cyp12a4 (Cytochrome P450 12a4)
- Cyp12a5 (Cytochrome P450 12a5)
- Cyp12b2 (Cytochrome P450 12b2)
- Cyp12c1 (Cytochrome P450 12c1)
- Cyp12d1-d (Cytochrome P450 12d1 distal)
- Cyp12d1-p (Cytochrome P450 12d1 proximal)
- Cyp12e1 (Cytochrome P450 12e1)
- Cyp301a1 (Cytochrome P450 301a1)
- Cyp303a1 (Cytochrome P450 303a1)
- Cyp304a1 (Cytochrome P450 304a1)
- Cyp305a1 (Cytochrome P450 305a1)
- Cyp49a1 (Cytochrome P450 49a1)
- dap (dacapo)
- Daxx (Daxx-like protein)
- dco (discs overgrown)
- Diap2 (Death-associated inhibitor of apoptosis 2)
- dpp (decapentaplegic)
- E(z) (Enhancer of zeste)
- E5 (E5)
- Egfr (Epidermal growth factor receptor)
- ems (empty spiracles)
- Fbp2 (Fat body protein 2)
- Fmr1 (Fragile X messenger ribonucleoprotein 1)
- Galphas (G protein alpha subunit s)
- Gprk1 (G protein-coupled receptor kinase 1)
- Gpxl (Glutathione peroxidase-like)
- hh (hedgehog)
- HtrA2 (HTRA2-related serine protease)
- JhI-21 (Juvenile hormone Inducible-21)
- Jra (Jun-related antigen)
- Mcr (Macroglobulin complement-related)
- Med (Medea)
- Mer (Merlin)
- Mlh1 (Mlh1)
- mnd (minidiscs)
- Mnn1 (Menin 1)
- mr (morula)
- Myc (Myc)
- nAChRalpha5 (nicotinic Acetylcholine Receptor alpha5)
- nAChRalpha6 (nicotinic Acetylcholine Receptor alpha6)
- nAChRalpha7 (nicotinic Acetylcholine Receptor alpha7)
- Nthl1 (Nth-like DNA glycosylase 1)
- Pdh (Photoreceptor dehydrogenase)
- phtm (phantom)
- Pka-C1 (Protein kinase, cAMP-dependent, catalytic subunit 1)
- Pka-C2 (Protein kinase, cAMP-dependent, catalytic subunit 2)
- ptc (patched)
- Pvr (PDGF- and VEGF-receptor related)
- Rac1 (Rac1)
- Rac2 (Rac2)
- Raf (Raf oncogene)
- Ras85D (Ras oncogene at 85D)
- RpS15 (Ribosomal protein S15)
- SdhA (Succinate dehydrogenase, subunit A (flavoprotein))
- Set2 (SET domain containing 2)
- sl (small wing)
- slbo (slow border cells)
- smo (smoothened)
- Sps1 (Selenophosphate synthetase 1)
- sut1 (sugar transporter 1)
- sut2 (sugar transporter 2)
- sut3 (sugar transporter 3)
- tai (taiman)
- Tet (Ten-Eleven Translocation (TET) family protein)
- tkv (thickveins)
- Usp8 (Ubiquitin specific protease 8)
- Utx (Utx histone demethylase)
- XRCC1 (XRCC1)

Identifier: DOID:657
Synonyms: acinar cell adenoma; acinic cell adenoma; adenomas; basal cell adenoma; Basal Cell Adenomas; Monomorphic Adenoma
Parent terms: is a cell type benign neoplasm; is a Glandular and Epithelial Neoplasms
Child terms with annotated genes: colorectal adenoma (23); hepatocellular adenoma (8); colon adenoma (6); cystadenoma (1); renal adenoma (1); pituitary adenoma (17); gastrointestinal adenoma (2); bile duct adenoma (1); lung adenoma (1); oxyphilic adenoma (1); adrenal adenoma (3); Islet Cell Adenoma (7); Adenomatous Polyps (8); Mesothelioma (19); Fibroadenoma (1); Pancreatic Adenoma (8)
